negative regulation of glial cell proliferation
Homo sapiens, Gene Ontology annotations

Any process that stops or decreases the rate or extent of glial cell proliferation.

Identifier: GO:0060253
Parent terms: is a negative regulation of cell population proliferation; is a negative regulation of gliogenesis; is a regulation of glial cell proliferation
Regulates: negatively regulates glial cell proliferation
Child terms with annotated genes: negative regulation of Schwann cell proliferation (6)
Aspect: biological process
Evidence codes: IDA direct assay; IEA electronic annotation; IMP mutant phenotype; ISS sequence or structural similarity

Genes annotated directly (4):
- MIR146A (microRNA 146a): involved in, IDA (occurs in astrocyte) PMID:29384235
- HES1 (hes family bHLH transcription factor 1): involved in, ISS; IEA
- NOTCH1 (notch receptor 1): involved in, ISS; IEA
- SOX11 (SRY-box transcription factor 11): involved in, IMP PMID:19808959; IEA

Genes annotated directly: involved in, IEA (4):
ABCC8, IDH2, NEGR1, TSPO

Complexes and other annotated entities (1):
- Hsa-Mir-147-v1_3p (mature (guide)): involved in, IDA (occurs in astrocyte) PMID:29384235

Further genes annotated to more specific terms (6):
- ASCL2 (achaete-scute family bHLH transcription factor 2)
- CERS2 (ceramide synthase 2)
- DICER1 (dicer 1, ribonuclease III)
- RNF10 (ring finger protein 10)
- SKI (SKI proto-oncogene)
- SOX10 (SRY-box transcription factor 10)
